microRNA set: UNC13A
Species: Homo sapiens
Database: miEAA, miRTarBase mature

microRNAs (58):
hsa-miR-6791-5p, hsa-miR-4292, hsa-miR-6818-5p, hsa-miR-432-5p, hsa-miR-1225-3p, hsa-miR-744-3p, hsa-miR-4423-5p, hsa-miR-3943, hsa-miR-3175, hsa-miR-4433a-5p, hsa-miR-3652, hsa-miR-4667-5p, hsa-miR-6501-5p, hsa-miR-122-5p, hsa-miR-3679-3p, hsa-miR-367-5p, hsa-miR-615-3p, hsa-miR-939-5p, hsa-miR-26b-5p, hsa-miR-3141, hsa-miR-6792-3p, hsa-miR-143-5p, hsa-miR-541-5p, hsa-miR-331-3p, hsa-miR-1260a,
hsa-miR-6825-5p, hsa-miR-147a, hsa-miR-525-3p, hsa-miR-663a, hsa-miR-505-5p, hsa-miR-6787-5p, hsa-miR-3135b, hsa-miR-3974, hsa-miR-4691-5p, hsa-miR-409-3p, hsa-miR-136-5p, hsa-miR-1267, hsa-miR-3150a-3p, hsa-miR-4700-5p, hsa-miR-1908-5p, hsa-miR-1260b, hsa-miR-6852-5p, hsa-miR-504-3p, hsa-miR-6826-3p, hsa-miR-5090, hsa-miR-6799-5p, hsa-miR-4539, hsa-miR-212-5p, hsa-miR-744-5p, hsa-miR-6775-5p,
hsa-miR-8089, hsa-miR-4430, hsa-miR-4652-3p, hsa-miR-1224-3p, hsa-miR-5196-3p, hsa-miR-524-3p, hsa-miR-1343-5p, hsa-miR-6763-5p
